Organism: Rattus norvegicus
Source: Gene Ontology annotations
Aspect: biological process
Evidence codes: ISO sequence orthology

Genes annotated directly (1):
- Apobec3 (apolipoprotein B mRNA editing enzyme catalytic subunit 3): involved in, ISO

GO term: clearance of foreign intracellular DNA
A defense process that protects an organism from invading foreign DNA.
Identifier: GO:0044355
Parent terms: is a clearance of foreign intracellular nucleic acids
